Organism: Xenopus tropicalis
Source: Alliance of Genome Resources disease annotations
Evidence codes: IEA electronic annotation

Associated genes (1):
- fgfr1 (fibroblast growth factor receptor 1): implicated via orthology, IEA based on FGFR1 (Hsa)

Disease: osteoglophonic dysplasia
An osteochondrodysplasia characterized by rhizomelic dwarfism, craniosynostosis, prominent supraorbital ridge, depressed nasal bridge, nonossifying bone lesions, and multiple unerupted teeth that has material basis in heterozygous missense mutation in the FGFR1 gene on chromosome 8p11.23.
Identifier: DOID:0111532
Synonyms: Fairbank-Keats syndrome; OGD; osteoglophonic dwarfism
Parent terms: is a autosomal dominant disease; is a osteochondrodysplasia
